# N-Acetyl-D-glucosamine (HMDB00215)

Organism: Homo sapiens
Source: Enrichr library HMDB Metabolites
Set type: enzymes and proteins linked to a metabolite
Resource: http://www.hmdb.ca/downloads

Genes (19):
NAGLU RENBP SPACA5 LYZ LYZL6 LYZL2 GNE NAGPA B4GALT1 B4GALT3 NAGK HEXA B4GALT2 POMGNT1 HEXB B4GALT4 LYZL1 CHIT1 CHIA
